Organism: Homo sapiens
Source: Enrichr library BioPlex 2017
Set type: proteins that physically interact with the named protein or belong to its complex
Resource: http://bioplex.hms.harvard.edu/

Genes (13):
- SPINT2 (serine peptidase inhibitor, Kunitz type 2)
- ZNRD2 (zinc ribbon domain containing 2)
- GMPPB (GDP-mannose pyrophosphorylase B)
- MANSC1 (MANSC domain containing 1)
- EFNB2 (ephrin B2)
- TRIP13 (thyroid hormone receptor interactor 13)
- HAVCR2 (hepatitis A virus cellular receptor 2)
- GATD1 (glutamine amidotransferase class 1 domain containing 1)
- PLAUR (plasminogen activator, urokinase receptor)
- SIRT6 (sirtuin 6)
- GFOD1 (Gfo/Idh/MocA-like oxidoreductase domain containing 1)
- KBTBD4 (kelch repeat and BTB domain containing 4)
- HDAC10 (histone deacetylase 10)

Gene set: PI4K2B
